# negative regulation of transcription involved in G1/S transition of mitotic cell cycle (GO:0071930)

Organism: Rattus norvegicus
Source: miEAA, GO Annotations indirect mature

microRNAs (2):
rno-miR-106b-5p, rno-miR-93-5p
